Disease: B-Cell Chronic Lymphocytic Leukemia
Species: Homo sapiens
Database: Rat Genome Database disease ontology annotations
Description: A chronic leukemia characterized by abnormal B-lymphocytes and often generalized lymphadenopathy. In patients presenting predominately with blood and bone marrow involvement it is called chronic lymphocytic leukemia (CLL); in those predominately with enlarged lymph nodes it is called small lymphocytic lymphoma. These terms represent spectrums of the same disease.
Identifier: DOID:9002227
Synonyms: BCLL; chronic B-cell leukemia; chronic B-cell leukemias; Chronic B-Lymphocytic Leukemia; chronic B-lymphocytic leukemias; Chronic Lymphoblastic Leukemia
Parent terms: is a B-lymphoblastic leukemia/lymphoma; is a chronic lymphocytic leukemia
Evidence codes: EXP inferred from experiment; IAGP association of genotype and phenotype; IDA direct assay; IEP expression pattern; IMP mutant phenotype

Genes annotated directly (70):
- ABCG2 (ATP binding cassette subfamily G member 2 (JR blood group)): susceptibility, IAGP PMID:21918980
- ACOXL (acyl-CoA oxidase like): EXP from CTD PMID:23770605
- AICDA (activation induced cytidine deaminase): disease progression, IEP PMID:21133730
- APOE (apolipoprotein E): disease progression, IAGP PMID:18784741
- ATM (ATM serine/threonine kinase): EXP from CTD PMID:17968022
- BCL11A (BCL11 transcription factor A): IAGP PMID:11719382
- BCL2 (BCL2 apoptosis regulator): EXP from CTD PMID:21750559 | severity, IAGP PMID:16960146; IEP PMID:20001236 | treatment, IMP PMID:17296974
- BMF (Bcl2 modifying factor): EXP from CTD PMID:23770605
- BTK (Bruton tyrosine kinase): treatment, IMP PMID:23045577
- C11orf21 (chromosome 11 open reading frame 21): EXP from CTD PMID:23770605
- CBL (Cbl proto-oncogene): IEP PMID:17804547 | severity, IDA PMID:17804547
- CCDC50 (coiled-coil domain containing 50): IDA PMID:19641524
- CD40 (CD40 molecule): IMP PMID:20616215
- CD40LG (CD40 ligand): IMP PMID:20882050
- CD5 (CD5 molecule): EXP from CTD PMID:18006695
- CD79B (CD79b molecule): IAGP PMID:10552962; IEP PMID:10090943; IEP PMID:9269755
- CD86 (CD86 molecule): severity, IEP PMID:25179679
- CDKN2B-AS1 (CDKN2B and CDKN2A antisense cis and trans regulatory RNA 1): EXP from CTD PMID:23770605
- CPEB1 (cytoplasmic polyadenylation element binding protein 1): EXP from CTD PMID:20062064
- CTLA4 (cytotoxic T-lymphocyte associated protein 4): IEP PMID:15914560; IEP PMID:16094420
- DKC1 (dyskerin pseudouridine synthase 1): IEP PMID:18077792
- DNMT3B (DNA methyltransferase 3 beta): IEP PMID:15467427
- ERCC2 (ERCC excision repair 2, TFIIH core complex helicase subunit): IAGP PMID:22739018 | severity, IAGP PMID:19484764
- FARP2 (FERM, ARH/RhoGEF and pleckstrin domain protein 2): EXP from CTD PMID:20062064
- FAS (Fas cell surface death receptor): disease progression, IEP PMID:12901972
- GNAS (GNAS complex locus): disease progression, IAGP PMID:17020971
- ICAM1 (intercellular adhesion molecule 1): severity, IEP PMID:7658704
- IFNG (interferon gamma): susceptibility, IAGP PMID:19757192
- IGHV3-21 (immunoglobulin heavy variable 3-21): EXP from CTD PMID:15817677
- IL10 (interleukin 10): IAGP PMID:19573080 | disease progression, IEP PMID:10638947; IEP PMID:22945689
- IL19 (interleukin 19): EXP from CTD PMID:18006695
- IL1A (interleukin 1 alpha): IAGP PMID:19074885
- IL1B (interleukin 1 beta): IAGP PMID:18271063 | severity, IEP PMID:10870116
- IL1RN (interleukin 1 receptor antagonist): IEP PMID:10870116
- IL6 (interleukin 6): EXP from CTD PMID:18006695; IEP PMID:10870116
- IRF4 (interferon regulatory factor 4): EXP from CTD PMID:18758461 | disease progression, IEP PMID:12079517; IEP PMID:12393648
- ITGA4 (integrin subunit alpha 4): EXP from CTD PMID:21093051
- KLRC4 (killer cell lectin like receptor C4): EXP from CTD PMID:18006695
- LEF1 (lymphoid enhancer binding factor 1): EXP from CTD PMID:23770605
- LILRA4 (leukocyte immunoglobulin like receptor A4): EXP from CTD PMID:18006695
- MIR143 (microRNA 143): EXP from CTD PMID:17892514
- MIR145 (microRNA 145): EXP from CTD PMID:17892514
- MS4A1 (membrane spanning 4-domains A1): IDA PMID:19911856
- MTHFR (methylenetetrahydrofolate reductase): EXP from CTD PMID:16706930
- P2RX7 (purinergic receptor P2X 7): EXP from CTD PMID:11003599
- PECAM1 (platelet and endothelial cell adhesion molecule 1): severity, IEP PMID:12673718
- PLCG2 (phospholipase C gamma 2): EXP from CTD PMID:27542411
- PMAIP1 (phorbol-12-myristate-13-acetate-induced protein 1): EXP from CTD PMID:23770605
- POLB (DNA polymerase beta): EXP from CTD PMID:18006695
- PPP2R5C (protein phosphatase 2 regulatory subunit B'gamma): EXP from CTD PMID:16038780
- PRAME (PRAME nuclear receptor transcriptional regulator): IEP PMID:16620968
- PRKD2 (protein kinase D2): EXP from CTD PMID:18758461
- PTGS2 (prostaglandin-endoperoxide synthase 2): EXP from CTD PMID:16314473
- QPCT (glutaminyl-peptide cyclotransferase): EXP from CTD PMID:23770605
- RBL2 (RB transcriptional corepressor like 2): EXP from CTD PMID:16038780
- SF3B1 (splicing factor 3b subunit 1): EXP from CTD PMID:22158541
- SP140 (SP140 nuclear body protein): EXP from CTD PMID:18758461
- TERT (telomerase reverse transcriptase): disease progression, IEP PMID:17344921
- TFRC (transferrin receptor): EXP from CTD PMID:16904380
- THBD (thrombomodulin): IEP PMID:21812019
- TNF (tumor necrosis factor): disease progression, IEP PMID:12010662; IEP PMID:22945689
- TNFRSF10A (TNF receptor superfamily member 10a): IAGP PMID:16217763 | susceptibility, IAGP PMID:15531454
- TNFRSF11A (TNF receptor superfamily member 11a): EXP from CTD PMID:16270354
- TNFSF11 (TNF superfamily member 11): EXP from CTD PMID:16270354
- TNFSF13 (TNF superfamily member 13): IEP PMID:15488762
- TNFSF8 (TNF superfamily member 8): EXP from CTD PMID:9058727
- TOPBP1 (DNA topoisomerase II binding protein 1): EXP from CTD PMID:18006695
- TP53 (tumor protein p53): EXP from CTD PMID:16439677; IAGP from ClinVar | disease progression, IAGP PMID:10867151
- VDR (vitamin D receptor): EXP from CTD PMID:12446453
- XRCC1 (X-ray repair cross complementing 1): severity, IAGP PMID:19484764

Shown not to apply (4):
- BCL2 : no association, IAGP PMID:17959858
- FCGR3A (Fc gamma receptor IIIa): no association, IAGP PMID:14563637
- IL10 : no association, IAGP PMID:19573080
- XRCC1 : no association, IAGP PMID:19484764
